Disease: Frank-Ter Haar syndrome
Species: Homo sapiens
Database: GenCC gene-disease validity submissions
Identifier: MONDO:0009579

Genes (1):
- SH3PXD2B (SH3 and PX domains 2B): definitive (autosomal recessive, ClinGen) PMID:19144821 PMID:20137777; strong (autosomal recessive, Genomics England PanelApp); strong (autosomal recessive, Labcorp Genetics (formerly Invitae)) PMID:245714 PMID:20137777; supportive (autosomal recessive, Orphanet) PMID:20137777; 2 more
